# regulation of systemic arterial blood pressure by circulatory renin-angiotensin

Organism: Rattus norvegicus
Source: Gene Ontology annotations
Aspect: biological process
Evidence codes: ISO sequence orthology

The process in which angiotensinogen metabolites in the bloodstream modulate the force with which blood passes through the circulatory system. The process begins when renin is released and cleaves angiotensinogen.

Genes annotated directly (1):
- Agtr2 (angiotensin II receptor, type 2): involved in, ISO

Genes annotated directly: acts upstream of or within, ISO (4):
- Agtr1a (angiotensin II receptor, type 1a)
- Agtr1b (angiotensin II receptor, type 1b)
- Cyp11b3 (cytochrome P450, family 11, subfamily b, polypeptide 3)
- Agt (angiotensinogen)

Further genes annotated to more specific terms (18):
- Ace (angiotensin I converting enzyme)
- Ace2 (angiotensin converting enzyme 2)
- Ace3 (angiotensin I converting enzyme (peptidyl-dipeptidase A) 3)
- Anpep (alanyl aminopeptidase, membrane)
- Atp6ap2 (ATPase H+ transporting accessory protein 2)
- Comt (catechol-O-methyltransferase)
- Cpa3 (carboxypeptidase A3)
- Ednrb (endothelin receptor type B)
- Enpep (glutamyl aminopeptidase)
- Kcnn4 (potassium calcium-activated channel subfamily N member 4)
- Mme (membrane metallo-endopeptidase)
- Ndst2 (N-deacetylase and N-sulfotransferase 2)
- Pcsk5 (proprotein convertase subtilisin/kexin type 5)
- Piezo2 (piezo-type mechanosensitive ion channel component 2)
- Prcp (prolylcarboxypeptidase)
- Prep (prolyl endopeptidase)
- Ren (renin)
- Sucnr1 (succinate receptor 1)

Identifier: GO:0001991
Synonyms: circulatory renin-angiotensin blood pressure regulation; circulatory renin-angiotensin regulation of blood pressure
Parent terms: is a regulation of systemic arterial blood pressure by renin-angiotensin
Child terms with annotated genes: renal response to blood flow involved in circulatory renin-angiotensin regulation of systemic arterial blood pressure (8); regulation of angiotensin levels in blood (13)
